# Abnormal Cortical Marginal Zone Morphology MP:0000792

Organism: Mus musculus
Source: Enrichr library MGI Mammalian Phenotype Level 4 2024
Set type: genes associated with a phenotype
Resource: http://www.informatics.jax.org/

Genes (12):
- Apaf1 (apoptotic peptidase activating factor 1)
- Arx (aristaless related homeobox)
- Celsr3 (cadherin, EGF LAG seven-pass G-type receptor 3)
- Dab1 (disabled 1)
- Fkrp (fukutin related protein)
- Foxc1 (forkhead box C1)
- Mapk8ip3 (mitogen-activated protein kinase 8 interacting protein 3)
- Marcks (myristoylated alanine rich protein kinase C substrate)
- Napa (N-ethylmaleimide sensitive fusion protein attachment protein alpha)
- Psen1 (presenilin 1)
- Reln (reelin)
- Trp73 (transformation related protein 73)
